# ZNF668 (zinc finger protein 668)

Organism: Homo sapiens
Source: ChEA3 tissue library, breast
Content: genes co-expressed with the factor in samples of this tissue

Co-expressed genes (300):
ADAT3, RBM10, RNF126, KLF16, CD2BP2, FBXL19, LSM7, NDUFS8, NFKBIL1, NAB2, CCDC61, AAAS, RPUSD1, RBM42, USF2, GGT7, SIRT6, HROB, KCNG2, SSU72L6, SSNA1, RP11-735A19.2, MPND, KATNB1, IFITM5,
SIGLEC7, ZNF205, WRAP53, RP1-142F18.2, RP11-456N14.6, OR4C2P, MTCO2P6, GPR45, MIPEPP2, RP11-147B8.1, OR5D3, HSPD1P14, RPS15AP7, AC008173.1, RP11-432M8.1, MTND6P1, RP11-703P11.1, RPA2P2, OR10J1, PIGPP2, OR4S2, GAPDHP34, DLG4, RP11-468N14.6, OR4C50P,
OR13C7, OR10AB1P, ULBP3, OR7G15P, OR7G3, AMELY, RP1-127L4.10, CIMIP7, PRSS58, RP11-30P21.2, DOHH, COX6CP2, TSSC4, C11orf42, OR4D2, MT1JP, RTL1, LHX5, OR52Z1, RP11-548K12.12, DNAJC19P9, GPR6, MIX23P2, CTD-2533K21.3, OR2AT2P,
CTD-2620I22.2, FDPSP6, ATG3P1, TPM3P3, OR2M7, FOXB2, RP11-125H8.1, OR9M1P, OR2AM1P, OR52H2P, SLCO3A1, OR2S2, KCNJ18, PTTG2, RPS23P1, RP11-178D12.2, RP11-40H19.1, OR8T1P, IGLV8OR8-1, C16orf90, HK2P1, ATXN7L2, ABHD17AP4, RP11-611O2.2, RP11-558F24.2,
UBQLN3, RBM22P12, GPS1, RP11-235D19.4, AC006026.9, RP11-308N19.5, RCVRN, BTF3P11, CCDC70, OR7E148P, RP11-548K12.13, RP11-494M8.1, OR1L6, RP11-632K21.3, SLC52A2, DUSP26, BMS1P21, OR11H4, POLD1, RBM17P3, OR2F1, TSKS, OR4D1, TBL3, PITPNM2,
SPATA2L, CTNND2, OR10J3, SOX30, OR10J8P, OR2T34, AP004289.2, ARHGDIA, OR3A1, KCTD8, RP11-384B12.2, ZNHIT2, RP11-747I9.1, OR4D7P, FSHB, ZSWIM9, CYP26A1, NYAP1, HMX3, SLC16A6P1, ZNF282, CFAP65, RP11-560I19.2, RNF157, ENO4,
ZNF787, FBXW5, SCAF1, TRPM2, RP11-265B8.5, CTU2, KDM4E, TAAR8, COPE, TGFB1, SLC10A4, OR7C2, RP11-306K13.1, GJA8, C22orf31, CACNA1I, OR1J1, SMG5, DUX4L4, C1QL4, CTD-2613O8.1, RP11-368M16.10, LRFN1, OR2D2, OR7A3P,
CACYBPP1, NOC4L, AC005559.3, OR52N4, SLC35H1, CNGA2, ZNF736P9Y, CH507-210P18.3, JOSD2, KCNQ4, NPM1P10, IRF2BP1, CCDC60, RP11-452K12.6, PGAP6, C8orf58, CTD-2054N24.1, WDR24, WDR18, MRPS11P1, RPSAP44, CTD-2270N23.1, FAM27E3, HNRNPCP3, BRMS1,
RPL7P34, METTL26, MRPL28, ZNF653, RABEPKP1, ISL2, EEF1A1P32, SPATC1, MPG, NELFB, BCL7C, KLF7P1, ARMC12, CTD-2290P7.1, GTF3AP1, SIGLEC17P, TBC1D10B, RP11-973N13.2, AC108938.5, OR52U1P, CCDC134, PGAM2, CHPF, NRXN1, RP11-69L16.5,
FAM186B, RP11-173G21.1, ZNF768, SPRR2B, CAMKV, OR52K3P, SLC25A10, MCRIP2, AP1B1P1, EEF1A1P33, DDX49, NCDN, TTC9B, FEV, ABHD16B, NDFIP1P1, NCLN, DAPK3, HNRNPCP7, ANTKMT, DMAC2, RAB40C, TMEM250, ASIC5, CRYBA1,
PHPT1, SLC4A2, SF3B4, SLC33A2, AC092573.2, GIPC1, GRIN2D, PWWP2B, FAM234A, MAPKAPK3, ZFPM1, ADRM1, PHF2, NAP1L5, STK11, SF3A2, TCF3, OR10J2P, ACOD1, PSEN2, CPTP, SARS2, YDJC, OXLD1, HPS6,
THAP8, B3GAT3, METTL13, ZNF524, BRD7P2, AC115115.4, TAF6L, ZFPL1, UNC45A, SOX14, DHX37, PAM16, SPINDOC, FAM174C, FPGS, SH3GL1, PAXX, STUB1, SAMD1, TRAV13-2, NPM1P17, ATAD3A, VEZF1P1, FBXW9, NUDT18
